Organism: Mus musculus
Source: Alliance of Genome Resources curated wild-type expression
Aspect: anatomical structure

Genes expressed here (70):
- Sema5a (sema domain, seven thrombospondin repeats (type 1 and type 1-like), transmembrane domain (TM) and short cytoplasmic domain, (semaphorin) 5A): (TS23, RNA in situ)
- Gcnt1 (glucosaminyl (N-acetyl) transferase 1, core 2): (TS23, RNA in situ) PMID:21491542
- Entpd5 (ectonucleoside triphosphate diphosphohydrolase 5): (TS23, RNA in situ) PMID:21491542; (TS23, RNA in situ)
- Gpr137b (G protein-coupled receptor 137B): (TS23, RNA in situ)
- Unc5cl (unc-5 family C-terminal like): (TS23, RNA in situ); (TS23, RNA in situ) PMID:21491542
- Aadac (arylacetamide deacetylase): (TS23, RNA in situ); (TS23, RNA in situ) PMID:21491542
- Slc6a20b (solute carrier family 6 (neurotransmitter transporter), member 20B): (TS23, RNA in situ) PMID:21491542; (TS23, RNA in situ)
- Spp2 (secreted phosphoprotein 2): (TS23, RNA in situ)
- Dpep1 (dipeptidase 1): (TS23, RNA in situ)
- Pipox (pipecolic acid oxidase): (TS23, RNA in situ)
- Hnf4a (hepatic nuclear factor 4, alpha): (TS23, RNA in situ)
- Susd2 (sushi domain containing 2): (TS23, RNA in situ)
- Slc18a1 (solute carrier family 18 (vesicular monoamine), member 1): (TS23, RNA in situ); (TS23, RNA in situ) PMID:21491542
- Slc6a13 (solute carrier family 6 (neurotransmitter transporter, GABA), member 13): (TS23, RNA in situ)
- Tesc (tescalcin): (TS23, RNA in situ)
- Aldh1l1 (aldehyde dehydrogenase 1 family, member L1): (TS23, RNA in situ)
- 0610005C13Rik (RIKEN cDNA 0610005C13 gene): (TS23, RNA in situ); (TS25, RNA in situ)
- Bdh2 (3-hydroxybutyrate dehydrogenase, type 2): (TS23, RNA in situ)
- Prodh2 (proline dehydrogenase (oxidase) 2): (TS23, RNA in situ)
- Cdh6 (cadherin 6): (TS23, RNA in situ)
- Sult1d1 (sulfotransferase family 1D, member 1): (TS23, RNA in situ)
- C2 (complement C2): (TS23, RNA in situ)
- Cyp27b1 (cytochrome P450, family 27, subfamily b, polypeptide 1): (TS27, RNA in situ)
- Ttc36 (tetratricopeptide repeat domain 36): (TS23, RNA in situ)
- Slc52a3 (solute carrier protein family 52, member 3): (TS23, RNA in situ)
- Hapln1 (hyaluronan and proteoglycan link protein 1): (TS23, RNA in situ) PMID:21491542
- Bdkrb1 (bradykinin receptor, beta 1): (TS22, immunohistochemistry) PMID:19581823
- Acaa1b (acetyl-Coenzyme A acyltransferase 1B): (TS23, RNA in situ)
- Tcn2 (transcobalamin 2): (TS23, RNA in situ); (TS23, RNA in situ) PMID:21491542
- Aqp11 (aquaporin 11): (TS23, RNA in situ)
- Fbp1 (fructose bisphosphatase 1): (TS23, RNA in situ); (TS23, RNA in situ) PMID:21491542
- Hdc (histidine decarboxylase): (TS23, RNA in situ)
- Serpina10 (serine (or cysteine) peptidase inhibitor, clade A (alpha-1 antiproteinase, antitrypsin), member 10): (TS23, RNA in situ)
- Cgref1 (cell growth regulator with EF hand domain 1): (TS23, RNA in situ)
- Slc60a2a (solute carrier family 60 member 2A): (TS23, RNA in situ)
- Glyctk (glycerate kinase): (TS23, RNA in situ)
- Slc22a6 (solute carrier family 22 (organic anion transporter), member 6): (TS23, RNA in situ)
- Susd3 (sushi domain containing 3): (TS23, RNA in situ)
- Osr2 (odd-skipped related 2): (TS23, RNA in situ)
- Vdr (vitamin D (1,25-dihydroxyvitamin D3) receptor): (TS23, RNA in situ)
- Mogat2 (monoacylglycerol O-acyltransferase 2): (TS23, RNA in situ)
- Spp1 (secreted phosphoprotein 1): (TS23, RNA in situ)
- 4833412E19Rik (RIKEN cDNA 4833412E19 gene): (TS23, RNA in situ)
- Myo15b (myosin XVB): (TS23, RNA in situ) PMID:21491542; (TS23, RNA in situ)
- Cryl1 (crystallin, lambda 1): (TS23, RNA in situ); (TS25, RNA in situ)
- Fmo2 (flavin containing monooxygenase 2): (TS23, RNA in situ)
- Gpd1 (glycerol-3-phosphate dehydrogenase 1 (soluble)): (TS23, RNA in situ) PMID:21491542; (TS23, RNA in situ)
- Sigirr (single immunoglobulin and toll-interleukin 1 receptor (TIR) domain): (TS23, RNA in situ)
- Slc23a1 (solute carrier family 23 (nucleobase transporters), member 1): (TS23, RNA in situ)
- Tmt1b (thiol methyltransferase 1B): (TS23, RNA in situ)
- Ugt2b37 (UDP glucuronosyltransferase 2 family, polypeptide B37): (TS23, RNA in situ)
- Sord (sorbitol dehydrogenase): (TS23, RNA in situ)
- Ttr (transthyretin): (TS23, RNA in situ)
- Sall1 (spalt like transcription factor 1): (TS23, RNA in situ)
- Clic6 (chloride intracellular channel 6): (TS23, RNA in situ)
- Slc3a1 (solute carrier family 3, member 1): (TS23, RNA in situ)
- Slc27a2 (solute carrier family 27 (fatty acid transporter), member 2): (TS23, RNA in situ); (TS23, RNA in situ) PMID:21491542
- Ace (angiotensin I converting enzyme): (TS23, RNA in situ)
- Apom (apolipoprotein M): (TS23, RNA in situ)
- Napsa (napsin A aspartic peptidase): (TS23, RNA in situ)
- Rdh16f2 (RDH16 family member 2): (TS23, RNA in situ)
- Id2 (inhibitor of DNA binding 2): (TS23, RNA in situ)
- Hnf1b (HNF1 homeobox B): (TS23, RNA in situ)
- Esrra (estrogen related receptor, alpha): (TS23, RNA in situ)
- Pter (phosphotriesterase related): (TS23, RNA in situ)
- Cideb (cell death-inducing DNA fragmentation factor, alpha subunit-like effector B): (TS23, RNA in situ)
- Gk (glycerol kinase): (TS23, RNA in situ)
- Gm3134 (predicted gene 3134): (TS23, RNA in situ)
- Nat8f1 (N-acetyltransferase 8 (GCN5-related) family member 1): (TS23, RNA in situ)
- Fbp2 (fructose bisphosphatase 2): (TS23, RNA in situ)

Structure: early proximal tubule of maturing nephron
Identifier: EMAPA:31542
Parent terms: part of cortical early proximal tubule; part of cortical renal tubule of maturing nephron group
